mRNA processing
Homo sapiens, Harmonizome dataset GO Biological Process Annotations 2025

Any process involved in the conversion of a primary mRNA transcript into one or more mature mRNA(s) prior to translation into polypeptide. (Gene Ontology, GO_0006397)

Link: http://amigo.geneontology.org/amigo/term/GO:0006397
Set type: biological process
Association: gene-biological process associations from curated gene annotations
Measurement: association by literature curation

Genes (227):
AKAP8L, AQR, BCAS2, BUD13, BUD31, C9orf78, CACTIN, CASC3, CBLL1, CDC40, CDC5L, CDC73, CELF1, CENATAC, CHD8, CMTR1, CMTR2, COLEC12, CPSF3, CPSF6, CPSF7, CRNKL1, CSTF2, CTNNBL1, CWC15,
CWC22, CWC25, CWC27, CWF19L1, CWF19L2, DBR1, DDX23, DDX39A, DDX39B, DDX41, DDX46, DDX5, DHX15, DHX16, DHX35, DHX38, DHX40, DHX8, EFTUD2, EIF4A3, ERN1, ESS2, FASTKD4, FRA10AC1, FRG1,
GCFC2, GEMIN2, GEMIN5, GEMIN6, GEMIN7, GPATCH1, GPKOW, H2AB1, H2AB2, HNRNPA0, HNRNPA1, HNRNPA1L2, HNRNPA1L3, HNRNPA2B1, HNRNPA3, HNRNPC, HNRNPF, HNRNPH1, HNRNPH3, HNRNPK, HNRNPM, HNRNPR, HNRNPU, HSPA8, HTATSF1,
ISY1-RAB43, KCNN4, KIN, LEO1, LSM2, LSM3, LSM4, LSM5, LSM6, LSM7, LSM8, MAGOHB, MBLAC1, METTL14, METTL16, METTL3, MFAP1, MTREX, MYG1, NCBP1, NCBP2, NCBP2L, NOVA1, NOVA2, NSUN2,
NUDT21, PABPC1, PAF1, PAPOLA, PCIF1, PHF5A, PLRG1, PNN, PPARGC1A, PPIE, PPIH, PPIL1, PPIL3, PPWD1, PRKCA, PRMT9, PRP4K, PRPF18, PRPF19, PRPF3, PRPF31, PRPF38A, PRPF4, PRPF40A, PRPF40B,
PRPF6, PRPF8, RALY, RAMAC, RBM10, RBM22, RBM41, RBM42, RBM44, RBM5, RBM6, RBM8A, RBMX, RBMX2, RBMXL2, RBMXL3, RNF113A, RNGTT, RNMT, RNPC3, RNPS1, RPRD1A, RPRD1B, RPRD2, RSRC1,
SART1, SART3, SCAF11, SF1, SF3A1, SF3A2, SF3A3, SF3B1, SF3B2, SF3B3, SF3B4, SF3B5, SF3B6, SFPQ, SLU7, SMU1, SNIP1, SNRNP200, SNRNP27, SNRNP35, SNRNP40, SNRNP70, SNRPA, SNRPA1, SNRPB,
SNRPB2, SNRPC, SNRPD2, SNRPD3, SNRPE, SNRPF, SNRPG, SNRPN, SNU13, SNW1, SON, SRRM1, SRRM2, SRRM4, SRSF1, SRSF10, SRSF12, SRSF4, SRSF5, SRSF6, SRSF7, SRSF9, SYF2, SYNCRIP, TCERG1,
TENT2, TENT4B, TFIP11, TRA2A, TRA2B, TRMT10C, TRMT6, TRMT61A, TRMT61B, TUT1, TXNL4A, U2AF1, U2AF1L4, U2AF2, UBL5, USP39, USP49, VIRMA, WBP4, WDR83, WTAP, XAB2, YTHDC1, ZC3H13, ZCCHC8,
ZMAT2, ZRSR2
